Organism: Danio rerio
Source: FishEnrichr library GO Biological Process 2018
Set type: genes annotated to a Gene Ontology biological process

Genes (53):
psmd8, amn1, trim71, wwp1, fbxl22, fbxl14b, ube4b, psmc1b, ube2al, si:dkey-175g6, ube4a, psmd6, fbxo31, fbxo9, wwp2, anapc5, spsb4a, ube3a, herc2, hecw2b, fbxl14a, psmb12, fbxl3b, psmd1, foxred2,
psmd7, sgtb, anapc4, ankzf1, spsb4b, spsb1, psmc1a, psmb11b, fbxl3l, rnf7, os9, nedd4a, stub1, kctd2, nsfl1c, si:dkey-192l18, psmb10, sharpin, rnf175, fbxl20, anapc1, sec13, rnf121, shrprbck1r, psmc3,
psmc2, fbxl3a, psmc4

Gene list: agap3
